DEF1 (Saccharomyces cerevisiae): relations recorded in curated interaction databases

DEF1 interacts with ADH1 (IntAct) [PMID 16429126]; CCT4 (IntAct/BioGRID) [PMID 16554755, 19536198]; CDC21 (BioGRID) [PMID 25172955]; DCP2 (IntAct/BioGRID) [PMID 18467557, 22615397, 24569876]; DSN1 (BioGRID) [PMID 21107429]; ELA1 (BioGRID) [PMID 23993092]; ESF1 (IntAct) [PMID 14690591]; INO80 (BioGRID) [PMID 26656161]; LSM3 (IntAct/BioGRID) [PMID 18467557]; LSM4 (IntAct/BioGRID) [PMID 18467557]; MCM2 (BioGRID) [PMID 25172955]; MCM3 (BioGRID) [PMID 25172955]; MCM5 (BioGRID) [PMID 25172955]; MCM6 (BioGRID) [PMID 25172955]; MCM7 (BioGRID) [PMID 25172955]; NAB2 (BioGRID) [PMID 19840948]; PAN2 (IntAct/BioGRID) [PMID 18467557]; PEX7 (IntAct/BioGRID) [PMID 18467557]; POP2 (IntAct/BioGRID) [PMID 18467557]; SLF1 (IntAct/BioGRID) [PMID 18467557, 22615397]; SSA1 (IntAct/BioGRID) [PMID 19536198, 26217697]; SSA2 (IntAct) [PMID 16429126, 19536198]; TOM1 (BioGRID) [PMID 27552055]; TSR1 (IntAct/BioGRID) [PMID 12628929].